SMC6 (Saccharomyces cerevisiae): relations recorded in curated interaction databases

SMC6 interacts with CCR4 (BioGRID) [PMID 29158339]; CCT8 (IntAct) [PMID 19536198]; IMD1 (IntAct) [PMID 11805837]; IMD4 (IntAct/BioGRID) [PMID 11805837]; SMC5 (IntAct/BioGRID) [PMID 14690591, 15738391, 19141609, 25135640, 26299966]; SSA1 (IntAct) [PMID 19536198]; SSA2 (IntAct) [PMID 19536198]; TOP2 (BioGRID) [PMID 26299966]; TSR2 (IntAct) [PMID 16429126].
SMC6 is in a complex with SMC5 (IntAct) [PMID 14681455].